Organism: Homo sapiens
Source: Enrichr library TargetScan microRNA 2017
Set type: predicted targets of a microRNA
Resource: http://www.targetscan.org/

Genes (594):
NATD1, CASZ1, TCERG1L, FLNC, CAMTA1, CSE1L, SIK1, TH, FBLIM1, LINC02908, DNAJC5, IFNLR1, KPNB1, HOXA3, NUDCD3, DNAJC27, MUC5B, PEA15, VAC14, FZD8, SPRED1, IL6R, HAUS3, PDE10A, C3orf52,
USP40, FGFRL1, PGAP2, OR52K2, WIPF2, TNRC6C, RELB, UNC45A, LONRF2, SLC6A19, PCMTD2, EPAS1, EFR3B, PROK2, SRL, SYNGR1, CDKAL1, INO80D, CLEC5A, CHADL, CASP2, ARHGAP17, TMEM80, ADAMDEC1, GSK3B,
ANKRD33B, ARL4C, TLN2, MIEF1, PIK3R1, ATG9B, KDM2A, CSNK1G2, STOML1, VPS26B, VWA5B1, SHC4, SSTR2, ARHGEF3, GIT2, DNAJB6, HTR2A, KIF1C, MAPK14, TMEM63C, TLE5, SEC14L2, FHOD1, ZNF287, TMEM216,
ZBTB6, NXN, B3GALT6, SPRN, CIT, IGF2R, NF2, BARD1, GZF1, GPR55, PPP1CB, KCNAB2, RCC2, GABRP, TBC1D2, SDK1, ZNF589, LPIN1, P2RY11, SLC25A23, IL10RB, ESRRA, GALNT2, ISM2, NGEF,
ADM2, SHISA9, EDC3, INO80E, CACNB1, SH3TC2, ESYT2, HDAC10, DDX6, SSH3, IFITM10, PHOX2B, SOX11, RDH13, AKAP17A, CLMP, ST18, TUBA4A, NTN1, IRF2BPL, SLC35E2B, AZIN1, ANKS6, ZNF549, FHIP2B,
TRAF6, LMX1B, LCE5A, TAFA5, CLCN7, ARF3, SHC3, WBP2, DUSP7, ABL1, PPP1R16A, SIRAL2, ZNF286A, KCTD5, PRAMEF12, SNX27, EHD1, RBMS3, PEX10, TMEM120B, TBX18, PLEKHA1, GOT1, C2CD4C, DENND1A,
DHFR, TAB1, ANP32A, SPTLC3, ADAMTS17, RAB26, SORBS1, LRRK2, PELI2, AXIN2, ACTR1B, PLEC, KCNT1, ABR, PDPK1, SRRM4, MFSD12, HYAL3, KCNA6, LMO3, LPGAT1, RAPGEF3, PDXK, MYT1, TIPE3,
MIA2, ZFPM1, NHERF2, TMEM164, PARP14, NUDT19, SRRM3, THNSL1, PIP5K1C, PRKAG2, MKI67, TRAPPC3L, KRT85, PSMD4, F8A1, IL16, B3GNT9, COTL1, ARHGEF10L, PCYT1B, GATA4, IBA57, SLC20A2, ASB1, CHRNA4,
PHF8, LTBR, GDAP1, OLFML2A, LRFN1, GAREM2, MAPK8IP3, DTHD1, VENTX, ADRA2B, ESRRG, WSB2, TRMT44, ASXL1, SNAP29, HEG1, ZXDC, RHOJ, DCX, SEPTIN11, MMAB, C6orf62, BRWD1, PNCK, ST8SIA4,
MEAK7, SEMA3F, RREB1, FDX1, RAX, FAHD1, KIAA0930, CRKL, ANGPTL7, ZBTB34, SEPHS2, HOGA1, WIPF3, ANK3, CELF2, CERK, TRAF3, CEP63, MCEMP1, ABCG4, PLEKHG4B, PKNOX2, C1QTNF8, ZNF780B, CRABP1,
SCNN1A, ZBTB42, SOX8, ZNF275, NEURL4, ARRB1, BET1L, LINC03040, CEP126, UFSP2, SFRP5, PFKFB3, OPN4, C8orf82, CAMK2B, NDUFA10, COL5A1, PPP2R5C, SEC23IP, DAZAP1, C5orf63, NSD2, SLC12A7, JAKMIP3, APBA1,
VPS37B, WDR33, KIF1B, FGFR1OP2, IPPK, MFAP3, SCAMP5, NUP188, ETV1, CYCSP5, ARHGEF15, BEST2, DHCR7, CLIC5, MLXIP, FOXM1, CHST7, GOLGA3, C9orf163, EHF, BCAS4, SFMBT2, PDE6G, RAB11B, ARL16,
ALG9, MSR1, ALS2CL, PRR27, FLRT1, SHISA6, GABRB2, DYRK1A, MBP, INHBB, CLN8, PHF21A, SMCR8, PIRT, BORCS6, PPIL4, ACP1, WFS1, PSD4, DAPK3, CEACAM7, RFNG, STK32C, TBX15, CLDN10,
HMGN4, UBXN7, MEF2D, CLLU1, BDP1, MRPL10, P2RY8, CYTH2, LRRC7, OTUD5, ARHGEF26, LSM14B, NANOS2, NUAK1, INPP4A, ZNF704, SERTAD2, TLX2, ZC3H12D, VIPR1, DLG3, UTRN, CADM3, DIPK1C, HOXC11,
ITGB5, D2HGDH, RPS6KB2, TNNI1, POU3F2, C1orf226, MAGI2, BCAS1, GEMIN7, HOXB6, ZZEF1, APOBEC3C, C2orf68, PLXNA2, IL17RA, GFRA2, SCN3B, CFL2, RPRM, TRIM14, ANKFY1, SLC6A17, GGA3, PHOSPHO1, DAND5,
CORO6, PLEKHG5, RAI1, RPH3A, AQP2, ARK2C, LDLR, MTFR1L, DIPK2B, EHMT1, ARFRP1, SPARC, TFDP2, MCFD2, MNX1, TMEM198, JPH3, ECE1, FA2H, MUC6, S1PR3, DLC1, STIM2, STRBP, GGACT,
RAB6B, HHIPL1, TMEM184A, CHST6, TSPAN18, ADARB1, FBLN2, AHNAK2, SPPL2B, CCAR2, BAZ2B, PDLIM4, TYSND1, CPTP, ESYT1, KIAA0040, CNOT6L, RGS16, RHOBTB2, FBLN7, DAGLA, CDK2AP1, TJP2, ENOSF1, ABHD2,
DNAJA4, AGGF1, PLA2G2F, RABAC1, ATP7B, TGM3, TXNDC5, ALDH3B1, SIK3, MBNL2, PRG3, UCN2, TRARG1, FKRP, DTNA, SMG6, ZNF611, TIMP2, HSPB6, FAM53B, LTBP4, ITPRIPL2, RASA3, PDP2, NPHS1,
TMEM53, BEST4, KCNJ5-AS1, ORAI2, RNF213, SEMA4D, SEMA7A, SLC52A3, THY1, DHX34, NPTX1, AFAP1, SLC6A6, SPATC1, ZFAND3, NPLOC4, TNFRSF1A, NRL, TRAF1, RFLNA, CLEC7A, MAFF, FAM110D, NANOS1, GPR26,
TBC1D24, STPG4, ALG13, SLC7A2, LINGO3, TNIP1, EPDR1, KLF16, INPPL1, LOXL1, MGAT3, SPATA2L, SRCIN1, TSPAN9, ATP11A, RAB35, AVP, ST3GAL2, CRYBA4, ARHGAP26, FAM131B, CADM4, BAHCC1, SLC35E2A, TMEM107,
SLC35B4, SLC36A2, RAB30, DGAT1, PHLDA2, CUX1, LRRFIP1, PPAN-P2RY11, DBT, GNG7, ADCY7, SLC48A1, CACUL1, RRP1B, ARMC6, SHANK2, MXD4, TLR9, CCND1, CEP68, SH3BP5L, SLC24A4, ZBTB7B, EBF2, OPRL1,
PACSIN1, MBOAT2, PRKCE, XKR4, NHSL1, RAB11FIP4, EXOC3, ZCCHC24, GTSE1, ZMYND19, YBX3, TRAF7, SPEG, ZNF814, COQ2, NKX3-2, IFNAR1, PODNL1, PRR14L, C16orf89, LFNG, IL17F, NUP153, MKNK1, FOXK1,
MFAP5, LIN9, IL21R, DDT, GRM6, ANKRD52, FLT1, COL4A4, NIPA1, CFAP73, PROM2, ARHGDIA, PHLDA1, CAMTA2, CDH22, KSR2, PPM1F, RGMA, CEND1, HHLA1, IRAK3, POLR3E, KCNJ15, GINS4, TOB1,
SCAMP4, ARHGAP33, APOBEC3D, XPC, LMTK2, UVSSA, STIP1, TOB2, DNMT3B, HTT, BMP7, TFCP2L1, CXCL8, ARHGEF18, RNF157, BCL3, KRT76, RAB40C, SV2B

Gene set: hsa-miR-1973
